Organism: Candida albicans SC5314
Source: Gene Ontology annotations
Aspect: biological process
Evidence codes: IBA biological aspect of ancestor

Genes annotated directly: involved in, IBA (6):
XOG1 CAALFM_C114060WA SPR1 BGL22 EXG2 CAALFM_C301820WA

Further genes annotated to more specific terms (9):
CAALFM_C103330CA, GDB1, CAALFM_C100860WA, CAALFM_C302930WA, GPH1, ATG12, ATG18, CAALFM_C405350WA, SPO72

GO term: glucan catabolic process
The chemical reactions and pathways resulting in the breakdown of glucans, polysaccharides consisting only of glucose residues.
Identifier: GO:0009251
Synonyms: glucan breakdown; glucan catabolism; glucan degradation
Parent terms: is a polysaccharide catabolic process; is a glucan metabolic process
Child terms with annotated genes: glycogen catabolic process (9)
